negative regulation of neuronal action potential
Mus musculus, Gene Ontology annotations

Any process that stops, prevents or reduces the frequency, rate or extent of neuronal action potential.

Identifier: GO:1904456
Synonyms: down regulation of neuronal action potential; down-regulation of neuronal action potential; downregulation of neuronal action potential
Parent terms: is a negative regulation of action potential; is a negative regulation of transmission of nerve impulse; is a regulation of neuronal action potential
Regulates: negatively regulates neuronal action potential
Aspect: biological process
Evidence codes: IDA direct assay; IMP mutant phenotype; ISO sequence orthology

Genes annotated directly (5):
- Gpr35 (G protein-coupled receptor 35): involved in, ISO
- Pyy (peptide YY): involved in, IDA (occurs in arcuate nucleus of hypothalamus) PMID:16280589
- Kcnc4 (potassium voltage gated channel, Shaw-related subfamily, member 4): involved in, ISO
- Cntnap2 (contactin associated protein-like 2): involved in, IMP (part of locomotory behavior; part of social behavior; occurs in prefrontal cortex) PMID:28768803
- Npy2r (neuropeptide Y receptor Y2): involved in, IDA (occurs in arcuate nucleus of hypothalamus) PMID:16280589
